# voltage-gated monoatomic cation channel activity

Organism: Xenopus tropicalis
Source: Gene Ontology annotations
Aspect: molecular function
Evidence codes: IEA electronic annotation

Enables the transmembrane transfer of a cation by a voltage-gated channel. A cation is a positively charged ion. A voltage-gated channel is a channel whose open state is dependent on the voltage across the membrane in which it is embedded.

Genes annotated directly (2):
- kcnq1 (potassium channel, voltage gated KQT-like subfamily Q, member 1): enables, IEA
- LOC100492908 (potassium voltage-gated channel subfamily KQT member 1): enables, IEA

Further genes annotated to more specific terms (128):
kcnf1 kcnq4 kcnh6 kcnh3 cnga4 kcnab2 tmc2l kcnj2 kcnk6 kcng3 kcna10 kcnj5 cacna1e cacna1i LOC100494007 cacna1g kcnh2 XB5727110 LOC100492899 cacna1b kcnk1 kcnb1 cacnb2 kcna3 kcnq3
cacng8 kcnk15 kcnh4 LOC100491227 kcns1 LOC116410223 cachd1 LOC100497714 kcnc4 kcnt2l kcnq5 kcnh7 kcnc2 kcnj15 kcnk12 cacnb3 cacna2d4 kcne3 cacng3 kcna1 rhbdf1 kcns2 kcnj9 kcnd3 kcnv1
kcnk5 kcnab1 kcnt2 kcnc1 cacng1 LOC100489771 kcnj22 kcnj8 kcnq2 kcnv2 kcng2 kcnj14 kcnj1 cacna1f LOC100495085 kcna4 kcna7 kcnj3 kcne1 snap25 pkd2 kcnk2 cacnb1 kcng1 tmc1
cacna1c kcnt1 hcn2 kcnj12 LOC100492237 kcnh1 kcnk16 kcna5 kcnj20 kcnd1 kcnk3 kcnab3 kcnb2 kcnd2 cacna2d2 kcng4 kcnk4 kcnj10 kcnk10 kcnh8 cacna1s cacng4 kcnj16 kcnk9 kcnk7
cacna2d1 kcnh5 hcn1 LOC108644721 cacna2d3 cacnb4 kcne4 kcnj4 LOC101731658 cacng5 cnga3 cacng7 kcns3 lrrc52 kcna6 LOC116411739 kcnk18 kcnj13 kcne2 cacna1h kcnj11 cacna1a kcnj6 cnga2 kcna2
hcn4 hvcn1 cacng2

Identifier: GO:0022843
Parent terms: is a voltage-gated monoatomic ion channel activity; is a monoatomic cation channel activity
Child terms with annotated genes: voltage-gated calcium channel activity (29); voltage-gated potassium channel activity (100); voltage-gated proton channel activity (1)
